Organism: Homo sapiens
Source: miEAA, miRWalk GO mature

microRNAs (138):
hsa-let-7a-5p hsa-let-7b-5p hsa-let-7c-5p hsa-let-7f-5p hsa-let-7g-5p hsa-let-7i hsa-let-7i-5p hsa-miR-1-3p hsa-miR-100-5p hsa-miR-101-3p hsa-miR-103a-3p hsa-miR-105-5p hsa-miR-106a-5p hsa-miR-106b-5p hsa-miR-10a-5p hsa-miR-122-5p hsa-miR-1226-3p hsa-miR-1226-5p hsa-miR-1229-3p hsa-miR-124-3p hsa-miR-125a-5p hsa-miR-125b-5p hsa-miR-128-3p hsa-miR-1287-5p hsa-miR-1296-5p
hsa-miR-132-3p hsa-miR-139-5p hsa-miR-140-3p hsa-miR-141-3p hsa-miR-143-3p hsa-miR-145-5p hsa-miR-146a-5p hsa-miR-146b-5p hsa-miR-148a-3p hsa-miR-148b-5p hsa-miR-149-5p hsa-miR-151a-3p hsa-miR-151a-5p hsa-miR-155-5p hsa-miR-15a-5p hsa-miR-15b-5p hsa-miR-16-5p hsa-miR-17-5p hsa-miR-181a-5p hsa-miR-181b-5p hsa-miR-182-5p hsa-miR-185-5p hsa-miR-186-5p hsa-miR-18a-3p hsa-miR-18a-5p
hsa-miR-192-5p hsa-miR-193b-3p hsa-miR-195-5p hsa-miR-196a-5p hsa-miR-199a-3p hsa-miR-199a-5p hsa-miR-19a-3p hsa-miR-19b-3p hsa-miR-200a-3p hsa-miR-200b-3p hsa-miR-200c-3p hsa-miR-203a-3p hsa-miR-20a-5p hsa-miR-21-5p hsa-miR-210-3p hsa-miR-214-3p hsa-miR-215-5p hsa-miR-218-5p hsa-miR-221-3p hsa-miR-222-3p hsa-miR-223-3p hsa-miR-23a-5p hsa-miR-23b-3p hsa-miR-24-3p hsa-miR-25-3p
hsa-miR-26a-5p hsa-miR-26b-5p hsa-miR-27a-3p hsa-miR-27b-3p hsa-miR-28-5p hsa-miR-296-3p hsa-miR-29a-3p hsa-miR-29b-3p hsa-miR-29c-3p hsa-miR-30a-3p hsa-miR-30a-5p hsa-miR-30b-5p hsa-miR-30c-5p hsa-miR-30d-5p hsa-miR-30e-3p hsa-miR-30e-5p hsa-miR-31-5p hsa-miR-320a-3p hsa-miR-320b hsa-miR-324-3p hsa-miR-324-5p hsa-miR-328-3p hsa-miR-330-5p hsa-miR-335-5p hsa-miR-33a-5p
hsa-miR-340-5p hsa-miR-342-3p hsa-miR-346 hsa-miR-34a-5p hsa-miR-34b-5p hsa-miR-361-5p hsa-miR-373-3p hsa-miR-374b-5p hsa-miR-375-3p hsa-miR-378a-3p hsa-miR-421 hsa-miR-423-3p hsa-miR-423-5p hsa-miR-424-5p hsa-miR-425-5p hsa-miR-483-5p hsa-miR-484 hsa-miR-497-5p hsa-miR-503-5p hsa-miR-590-3p hsa-miR-615-3p hsa-miR-663a hsa-miR-7-5p hsa-miR-744-5p hsa-miR-760
hsa-miR-766-3p hsa-miR-769-3p hsa-miR-769-5p hsa-miR-877-5p hsa-miR-9-5p hsa-miR-92a-1-5p hsa-miR-92a-3p hsa-miR-92b-3p hsa-miR-93-3p hsa-miR-93-5p hsa-miR-96-5p hsa-miR-98-5p hsa-miR-99a-5p

microRNA set: GO0034134 toll like receptor 2 signaling pathway
